# Crosslinking of collagen fibrils

Organism: Homo sapiens
Source: Harmonizome dataset Reactome Pathways 2014
Set type: pathway

Genes (9):
BMP1, LOX, LOXL1, LOXL2, LOXL3, LOXL4, PCOLCE, TLL1, TLL2

Link: http://www.reactome.org/PathwayBrowser/#/R-HSA-2243919
